delayed cranial suture closure
Homo sapiens, Harmonizome dataset HPO Gene-Disease Associations

Infants normally have two fontanels at birth, the diamond-shaped anterior fontanelle at the junction of the coronal and sagittal sutures, and the posterior fontanelle at the intersection of the occipital and parietal bones. The posterior fontanelle usually closes by the 8th week of life, and the anterior fontanel closes by the 18th month of life on average. This term applies if there is delay of closure of the fontanelles beyond the normal age. (Human Phenotype Ontology, HP_0000270)

Link: http://compbio.charite.de/hpoweb/showterm?id=HP:0000270
Set type: phenotype
Association: gene-phenotype associations by mapping disease genes to disease phenotypes
Measurement: association by data aggregation

Genes (34):
ADAMTS2, AMER1, ANTXR1, ASPA, ATP7A, BANF1, CHST14, CREBBP, CRTAP, CTSK, FAM111A, FGFR2, FLNA, GLI3, H19, HSD17B4, LMNA, MED12, MMP2, NAA10, P3H1, PEX14, PEX19, POU1F1, PTDSS1,
ROR2, RPS19, RPS6KA3, RUNX2, SEC23A, SH3PXD2B, TBCE, TWIST1, ZMPSTE24
